TG(20:1(11Z)/20:3(5Z,8Z,11Z)/20:3n6)
Homo sapiens, Harmonizome dataset HMDB Metabolites of Enzymes

Link: http://www.hmdb.ca/metabolites/HMDB50535
Set type: metabolite
Association: protein-metabolite associations by manual literature curation
Measurement: association by literature curation

Genes (34):
APOA1 APOA4 APOA5 APOB APOC3 APOE CD36 CEL CES1 CETP CPT1A CPT1B CPT2 DGAT1 DGAT2 LIPA LIPC LIPE LIPF LIPG LPL MGLL MOGAT1 MOGAT2 MOGAT3
MTTP P4HB PLB1 PNLIP PNLIPRP1 PNLIPRP2 PNPLA3 PNPLA4 SLC27A1
